Organism: Mus musculus
Source: Alliance of Genome Resources disease annotations
Evidence codes: IEA electronic annotation

Associated genes (1):
- Shoc2 (Shoc2, leucine rich repeat scaffold protein): implicated via orthology, IEA based on SHOC2 (Hsa), shoc2 (Dre)

Further genes annotated to more specific terms (1):
- Ppp1cb (protein phosphatase 1 catalytic subunit beta)

Disease: Noonan syndrome-like disorder with loose anagen hair
A RASopathy that is characterized by macrocephaly, high forehead, wide-set eyes or hypertelorism, palpebral ptosis, and low-set and posteriorly rotated ears, pluckable, sparse, thin and slow-growing hair, frequent congenital heart defects, darkly pigmented skin with eczema or ichthyosis, short stature and developmental delay.
Identifier: DOID:0080691
Synonyms: Noonan-like syndrome with loose anagen hair
Parent terms: is a RASopathy; is a loose anagen hair syndrome; is a Noonan Like Syndrome
Child terms with annotated genes: Noonan syndrome-like disorder with loose anagen hair 1 (1); Noonan syndrome-like disorder with loose anagen hair 2 (1)
